# inositol-1,3,4,5,6-pentakisphosphate 3-phosphatase activity

Organism: Xenopus laevis
Source: Gene Ontology annotations
Aspect: molecular function
Evidence codes: IEA electronic annotation; ISS sequence or structural similarity

Catalysis of the reaction: 1D-myo-inositol 1,3,4,5,6-pentakisphosphate + H2O = 1D-myo-inositol 1,4,5,6-tetrakisphosphate + phosphate.

Genes annotated directly (1):
- pten.L (phosphatase and tensin homolog L homeolog): enables, ISS; IEA

Identifier: GO:0030351
Parent terms: is a inositol pentakisphosphate phosphatase activity
